# insulin secretion involved in cellular response to glucose stimulus (GO:0035773)

Organism: Homo sapiens
Source: miEAA, GO Annotations indirect mature

microRNAs (125):
- hsa-miR-1-3p
- hsa-miR-1228-3p
- hsa-miR-1236-3p
- hsa-miR-1237-5p
- hsa-miR-124-3p
- hsa-miR-1286
- hsa-miR-132-5p
- hsa-miR-1321
- hsa-miR-1343-5p
- hsa-miR-138-2-3p
- hsa-miR-139-3p
- hsa-miR-1468-3p
- hsa-miR-149-3p
- hsa-miR-155-5p
- hsa-miR-15a-5p
- hsa-miR-15b-5p
- hsa-miR-16-5p
- hsa-miR-18a-3p
- hsa-miR-1908-5p
- hsa-miR-1913
- hsa-miR-192-5p
- hsa-miR-195-5p
- hsa-miR-21-5p
- hsa-miR-215-5p
- hsa-miR-216b-3p
- hsa-miR-217-5p
- hsa-miR-25-5p
- hsa-miR-30a-3p
- hsa-miR-30d-3p
- hsa-miR-30e-3p
- hsa-miR-3150a-3p
- hsa-miR-3175
- hsa-miR-3178
- hsa-miR-3180
- hsa-miR-3180-3p
- hsa-miR-3180-5p
- hsa-miR-3191-3p
- hsa-miR-3196
- hsa-miR-32-5p
- hsa-miR-324-3p
- hsa-miR-335-5p
- hsa-miR-342-3p
- hsa-miR-371a-5p
- hsa-miR-371b-5p
- hsa-miR-372-5p
- hsa-miR-373-5p
- hsa-miR-3940-3p
- hsa-miR-4270
- hsa-miR-4311
- hsa-miR-4418
- hsa-miR-4441
- hsa-miR-4485-5p
- hsa-miR-4488
- hsa-miR-4524a-3p
- hsa-miR-455-3p
- hsa-miR-4635
- hsa-miR-4697-5p
- hsa-miR-4709-3p
- hsa-miR-4713-5p
- hsa-miR-4716-3p
- hsa-miR-4722-5p
- hsa-miR-4728-5p
- hsa-miR-4739
- hsa-miR-4753-3p
- hsa-miR-4756-5p
- hsa-miR-4763-5p
- hsa-miR-4767
- hsa-miR-4768-5p
- hsa-miR-4779
- hsa-miR-509-3-5p
- hsa-miR-509-5p
- hsa-miR-520a-5p
- hsa-miR-525-5p
- hsa-miR-539-5p
- hsa-miR-548aj-5p
- hsa-miR-548aw
- hsa-miR-548f-5p
- hsa-miR-548g-5p
- hsa-miR-548x-5p
- hsa-miR-5680
- hsa-miR-5700
- hsa-miR-615-5p
- hsa-miR-616-5p
- hsa-miR-618
- hsa-miR-629-3p
- hsa-miR-6499-3p
- hsa-miR-6515-3p
- hsa-miR-6516-5p
- hsa-miR-658
- hsa-miR-663a
- hsa-miR-6715b-3p
- hsa-miR-6731-5p
- hsa-miR-6754-5p
- hsa-miR-676-5p
- hsa-miR-6760-3p
- hsa-miR-6763-5p
- hsa-miR-6776-3p
- hsa-miR-6785-5p
- hsa-miR-6787-5p
- hsa-miR-6794-5p
- hsa-miR-6795-5p
- hsa-miR-6807-3p
- hsa-miR-6807-5p
- hsa-miR-6809-3p
- hsa-miR-6815-3p
- hsa-miR-6816-5p
- hsa-miR-6821-5p
- hsa-miR-6825-5p
- hsa-miR-6833-3p
- hsa-miR-6847-5p
- hsa-miR-6867-3p
- hsa-miR-6877-5p
- hsa-miR-6883-5p
- hsa-miR-6887-5p
- hsa-miR-7-5p
- hsa-miR-7110-3p
- hsa-miR-7154-3p
- hsa-miR-7845-5p
- hsa-miR-8085
- hsa-miR-8485
- hsa-miR-873-5p
- hsa-miR-92a-3p
- hsa-miR-92b-3p
- hsa-miR-92b-5p
- hsa-miR-939-5p
